Organism: Canis lupus familiaris
Source: Gene Ontology annotations
Aspect: molecular function
Evidence codes: IBA biological aspect of ancestor; IEA electronic annotation

Genes annotated directly (1):
- RPIA: enables, IEA; IBA

GO term: ribose-5-phosphate isomerase activity
Catalysis of the reaction: aldehydo-D-ribose 5-phosphate = D-ribulose 5-phosphate.
Identifier: GO:0004751
Synonyms: 5-phosphoribose isomerase activity; D-ribose 5-phosphate isomerase activity; D-ribose-5-phosphate aldose-ketose-isomerase activity; D-ribose-5-phosphate ketol-isomerase activity; pentose phosphate isomerase (PPI); phosphopentoseisomerase activity
Parent terms: is a intramolecular oxidoreductase activity, interconverting aldoses and ketoses
